# TG(20:2n6/24:0/22:5(4Z,7Z,10Z,13Z,16Z))

Organism: Homo sapiens
Source: Harmonizome dataset HMDB Metabolites of Enzymes
Set type: metabolite
Association: protein-metabolite associations by manual literature curation
Measurement: association by literature curation

Genes (34):
APOA1, APOA4, APOA5, APOB, APOC3, APOE, CD36, CEL, CES1, CETP, CPT1A, CPT1B, CPT2, DGAT1, DGAT2, LIPA, LIPC, LIPE, LIPF, LIPG, LPL, MGLL, MOGAT1, MOGAT2, MOGAT3,
MTTP, P4HB, PLB1, PNLIP, PNLIPRP1, PNLIPRP2, PNPLA3, PNPLA4, SLC27A1

Link: http://www.hmdb.ca/metabolites/HMDB53347
